regulation of retrograde protein transport ER to cytosol
Homo sapiens, miEAA, miRPathDB GO Biological process mature

microRNAs (4):
hsa-miR-125a-5p, hsa-miR-221-3p, hsa-miR-6511b-5p, hsa-miR-6811-5p
